# Crx

Organism: Homo sapiens
Source: Harmonizome dataset MotifMap Predicted Transcription Factor Targets
Set type: transcription factor
Association: target gene-transcription factor associations predicted using known transcription factor binding site motifs
Measurement: association by computational motif search

cone-rod homeobox. The protein encoded by this gene is a photoreceptor-specific transcription factor which plays a role in the differentiation of photoreceptor cells. This homeodomain protein is necessary for the maintenance of normal cone and rod function. Mutations in this gene are associated with photoreceptor degeneration, Leber congenital amaurosis type III and the autosomal dominant cone-rod dystrophy 2. Several alternatively spliced transcript variants of this gene have been described, but the full-length nature of some variants has not been determined. [provided by RefSeq, Jul 2008] (NCBI Entrez Gene Database, 1406)

Genes (1):
MYRF
